hypochord
Danio rerio, FishEnrichr library Anatomy GeneRIF Predicted zscore

Set type: genes predicted for the term from their co-expression with genes already linked to it

Genes (46):
- amotl2a (angiomotin like 2a)
- and1 (actinodin1)
- angptl2b (angiopoietin like 2b)
- bhmt (betaine--homocysteine S-methyltransferase)
- boc (BOC cell adhesion associated, oncogene regulated)
- cav1 (caveolin 1)
- cdh2 (cadherin 2, type 1, N-cadherin (neuronal))
- cdon (cell adhesion associated, oncogene regulated)
- cemip2 (cell migration inducing hyaluronidase 2)
- col12a1a (collagen, type XII, alpha 1a)
- col4a5 (collagen type IV alpha 5 chain)
- col4a6 (collagen, type IV, alpha 6)
- crabp2a (cellular retinoic acid binding protein 2, a)
- dld (deltaD)
- egfl6 (EGF like domain multiple 6)
- enc3 (ectodermal-neural cortex 3)
- epha4a (eph receptor A4a)
- fbn3 (fibrillin 3)
- fgfr1a (fibroblast growth factor receptor 1a)
- fgfr2 (fibroblast growth factor receptor 2)
- fras1 (Fraser extracellular matrix complex subunit 1)
- frem1b (Fras1 related extracellular matrix 1b)
- frem3 (Fras1 related extracellular matrix 3)
- fzd2 (frizzled class receptor 2)
- gli1 (GLI family zinc finger 1)
- gli2a (GLI family zinc finger 2a)
- gli2b (GLI family zinc finger 2b)
- hmcn2 (hemicentin 2)
- lama5 (laminin subunit alpha 5)
- lamb1a (laminin subunit beta 1a)
- mdka (midkine a)
- meis1b (Meis homeobox 1 b)
- myh10 (myosin, heavy chain 10, non-muscle)
- myh9a (myosin, heavy chain 9a, non-muscle)
- net1 (neuroepithelial cell transforming 1)
- notch3 (notch receptor 3)
- ntn2 (netrin 2)
- plxnb2a.1 (plexin b2a, tandem duplicate 1)
- ptch2 (patched 2)
- rock2a (rho-associated, coiled-coil containing protein kinase 2a)
- sox9a (SRY-box transcription factor 9a)
- sparc (secreted protein, acidic, cysteine-rich (osteonectin))
- wls (Wnt ligand secretion mediator)
- wnt5b (wingless-type MMTV integration site family, member 5b)
- yap1 (Yes1 associated transcriptional regulator)
- znf503 (zinc finger protein 503)
